# lysosomal acid lipase deficiency

Organism: Drosophila melanogaster
Source: Alliance of Genome Resources disease annotations
Evidence codes: IEA electronic annotation

A lipid storage disease characterized by dyslipidemia and accumulation of cholesteryl esters and triglycerides within various organs that has material basis in homozygous or compound heterozygous mutation in the LIPA gene on chromosome 10q23.31.

Associated genes (19):
- CG11406 (uncharacterized protein): implicated via orthology, IEA based on Lipa (Mmu)
- CG11598 (uncharacterized protein): implicated via orthology, IEA based on Lipa (Mmu)
- CG11600 (uncharacterized protein): implicated via orthology, IEA based on Lipa (Mmu)
- CG11608 (uncharacterized protein): implicated via orthology, IEA based on Lipa (Mmu)
- CG18284 (uncharacterized protein): implicated via orthology, IEA based on Lipa (Mmu)
- CG18301 (uncharacterized protein): implicated via orthology, IEA based on Lipa (Mmu)
- CG18302 (uncharacterized protein): implicated via orthology, IEA based on Lipa (Mmu)
- CG2772 (uncharacterized protein): implicated via orthology, IEA based on Lipa (Mmu)
- CG31089 (uncharacterized protein): implicated via orthology, IEA based on Lipa (Mmu)
- CG31091 (uncharacterized protein): implicated via orthology, IEA based on Lipa (Mmu)
- CG31871 (uncharacterized protein): implicated via orthology, IEA based on Lipa (Mmu)
- CG3635 (uncharacterized protein): implicated via orthology, IEA based on Lipa (Mmu)
- CG6753 (uncharacterized protein): implicated via orthology, IEA based on Lipa (Mmu)
- CG7329 (uncharacterized protein): implicated via orthology, IEA based on Lipa (Mmu)
- CG8093 (uncharacterized protein): implicated via orthology, IEA based on Lipa (Mmu)
- Lip1 (Lipase 1): implicated via orthology, IEA based on Lipa (Mmu)
- Lip3 (Lipase 3): implicated via orthology, IEA based on Lipa (Mmu)
- Lip4 (Lipase 4): implicated via orthology, IEA based on Lipa (Mmu)
- mag (magro): implicated via orthology, IEA based on Lipa (Mmu)

Further genes annotated to more specific terms (1):
- Tspo (Translocator protein)

Identifier: DOID:0080217
Synonyms: acid cholesteryl ester hydrolase deficiency, type 2; acid lipase disease; CESD; cholesterol ester hydrolase deficiency; LAL-D; LAL deficiency
Parent terms: is a autosomal recessive disease; is a lipid storage disease
Child terms with annotated genes: Wolman disease (19); cholesterol ester storage disease (8)
